Organism: Mus musculus
Source: Enrichr library MGI Mammalian Phenotype 2017
Set type: genes associated with a phenotype

Genes (10):
Bnc2, Dlx5, Dlx6, Ednra, Eya1, Gsc, Mn1, Pax9, Sim2, Sox11

Gene list: MP:0004452 abnormal pterygoid process morphology
